Organism: Rattus norvegicus
Source: Gene Ontology annotations
Aspect: biological process
Evidence codes: IBA biological aspect of ancestor; IEA electronic annotation; ISO sequence orthology; TAS traceable author statement

Genes annotated directly (4):
- Polr1a: involved in, ISO
- Polr2f: involved in, TAS PMID:10393248; IBA
- Ttf1: involved in, ISO
- Ubtf: involved in, IBA; IEA; ISO

Genes annotated directly: involved in, IEA (5):
Polr1g, Rrn3, Taf1a, Taf1b, Taf1c

Genes annotated directly: involved in, IBA (4):
Ubtfl2, Polr2sl1, Spty2d1, Polr2l

Further genes annotated to more specific terms (22):
- Baz2a (bromodomain adjacent to zinc finger domain, 2A)
- Cavin1 (caveolae associated protein 1)
- Ercc2 (ERCC excision repair 2, TFIIH core complex helicase subunit)
- Ercc3 (ERCC excision repair 3, TFIIH core complex helicase subunit)
- Ercc6 (ERCC excision repair 6, chromatin remodeling factor)
- Gtf2h5
- Lipe (lipase E, hormone sensitive type)
- LOC120098305 (DNA-directed RNA polymerases I, II, and III subunit RPABC3-like)
- Polr1b
- Polr1c
- Polr1d
- Polr1e
- Polr1f
- Polr1h
- Polr2e
- Polr2h
- Polr2k
- Smarca4 (SWI/SNF related BAF chromatin remodeling complex subunit ATPase 4)
- Smarcb1 (SWI/SNF related BAF chromatin remodeling complex subunit B1)
- Taf1 (TATA-box binding protein associated factor 1)
- Tbp (TATA box binding protein)
- Tcof1 (treacle ribosome biogenesis factor 1)

GO term: transcription by RNA polymerase I
The synthesis of RNA from a DNA template by RNA polymerase I (RNAP I), originating at an RNAP I promoter.
Identifier: GO:0006360
Synonyms: transcription from Pol I promoter; transcription from RNA polymerase I promoter
Parent terms: is a DNA-templated transcription
Child terms with annotated genes: transcription initiation at RNA polymerase I promoter (15); transcription elongation by RNA polymerase I (19); termination of RNA polymerase I transcription (4); nucleolar large rRNA transcription by RNA polymerase I (4)
